microRNA set: Foxc2
Species: Mus musculus
Database: miEAA, miRTarBase mature

microRNAs (1):
mmu-miR-3065-5p
